Organism: Macaca mulatta
Source: Gene Ontology annotations
Aspect: biological process
Evidence codes: IEA electronic annotation

Genes annotated directly (2):
- SPI1 (Spi-1 proto-oncogene): involved in, IEA
- IRF8 (interferon regulatory factor 8): involved in, IEA

GO term: follicular B cell differentiation
The process in which a B cell in the spleen acquires the specialized features of a follicular B cell. Follicular B cells are major population of mature recirculating B cells in the spleen and are located in the B-cell follicle region.
Identifier: GO:0002316
Synonyms: follicular B lymphocyte differentiation; follicular B-cell differentiation; follicular B-lymphocyte differentiation
Parent terms: is a mature B cell differentiation involved in immune response
